GO term: cell adhesion mediator activity
Species: Bos taurus
Database: Gene Ontology annotations
Description: The binding by a cell-adhesion protein on a cell surface to an adhesion molecule on another cell surface or an external substrate, to mediate adhesion of the cell to the external substrate or to another cell.
Identifier: GO:0098631
Synonyms: cell adhesion molecule; protein binding involved in cell adhesion
Parent terms: is a cell adhesion molecule binding
Child terms with annotated genes: cell adhesion receptor activity (3); laminin receptor activity (3); cell-cell adhesion mediator activity (25); cell-matrix adhesion mediator activity (8)
Aspect: molecular function
Evidence codes: IBA biological aspect of ancestor; IEA electronic annotation; ISS sequence or structural similarity

Genes annotated directly (3):
- NECTIN4 (nectin cell adhesion molecule 4): enables, IBA
- ADGRL3 (adhesion G protein-coupled receptor L3): enables, ISS
- MIP (major intrinsic protein of lens fiber): enables, ISS; IEA

Genes annotated directly: enables, IEA (5):
- CDH1 (cadherin 1)
- TMIGD1 (transmembrane and immunoglobulin domain containing 1)
- CNTN2 (contactin 2)
- NECTIN1 (nectin cell adhesion molecule 1)
- NECTIN3 (nectin cell adhesion molecule 3)

Further genes annotated to more specific terms (39):
- PLXNB3 (plexin B3)
- GLDN (gliomedin)
- EPCAM (epithelial cell adhesion molecule)
- NEXN (nexilin F-actin binding protein)
- BCAM (basal cell adhesion molecule)
- CNTN1 (contactin 1)
- IZUMO1 (izumo sperm-oocyte fusion 1)
- CD200 (CD200 molecule)
- PALLD (palladin, cytoskeletal associated protein)
- CNTN6 (contactin 6)
- ITGAL (integrin subunit alpha L)
- CNTN4 (contactin 4)
- ITGA11 (integrin subunit alpha 11)
- ITGA10 (integrin subunit alpha 10)
- LRRC4C (leucine rich repeat containing 4C)
- CLDN19 (claudin 19)
- SVEP1 (sushi, von Willebrand factor type A, EGF and pentraxin domain containing 1)
- MYOT (myotilin)
- DAG1 (dystroglycan 1)
- CNTN5 (contactin 5)
- PLAUR (plasminogen activator, urokinase receptor)
- IGSF9 (immunoglobulin superfamily member 9)
- NCAM1 (neural cell adhesion molecule 1)
- MADCAM1 (mucosal vascular addressin cell adhesion molecule 1)
- RPSA (ribosomal protein SA)
- ITGA1 (integrin subunit alpha 1)
- CD47 (CD47 molecule)
- CDH5 (cadherin 5)
- CLSTN3 (calsyntenin 3)
- ITGAM (integrin subunit alpha M)
- NTNG1 (netrin G1)
- CLDN3 (claudin 3)
- CLDN6 (claudin 6)
- LRRC4B (leucine rich repeat containing 4B)
- NPTN (neuroplastin)
- PPP1CA (protein phosphatase 1 catalytic subunit alpha)
- EMILIN1 (elastin microfibril interfacer 1)
- ITGB1 (integrin subunit beta 1)
- ITGAD (integrin subunit alpha D)
